microRNA set: (R)-carnitine transport (GO:1900749)
Species: Homo sapiens
Database: miEAA, GO Annotations indirect mature

microRNAs (3):
- hsa-miR-124-3p
- hsa-miR-148b-3p
- hsa-miR-9-5p
